central nervous system disease
Xenopus laevis, Alliance of Genome Resources disease annotations

A nervous system disease that affects either the spinal cord (myelopathy) or brain (encephalopathy) of the central nervous system.

Identifier: DOID:331
Synonyms: central nervous system diseases; central nervous system disorder; CNS Disease; CNS disorder
Parent terms: is a nervous system disease
Child terms with annotated genes: autoimmune disease of central nervous system (177); endocrine-cerebro-osteodysplasia syndrome (1); hyperekplexia (11); renal cysts and diabetes syndrome (2); hemiplegia (4); ocular motility disease (78); quadriplegia (4); neurodegenerative disease (1981); spinal cord disease (430); movement disease (712); paraplegia (120); encephalomyelitis (36); Central Nervous System Infections (80); Central Nervous System Neoplasms (423); brain disease (4076); meningitis (25)
Further genes annotated only to more specific terms: 4623
Evidence codes: IEA electronic annotation

Associated genes (10):
- mecp2.L (methyl-CpG binding protein 2 L homeolog): implicated via orthology, IEA based on MECP2 (Hsa)
- hgf.S (hepatocyte growth factor S homeolog): marker via orthology, IEA based on HGF (Hsa)
- il6.S (interleukin 6 S homeolog): marker via orthology, IEA based on IL6 (Hsa)
- mecp2.S (methyl-CpG binding protein 2 S homeolog): implicated via orthology, IEA based on MECP2 (Hsa)
- sod2.S (superoxide dismutase 2 S homeolog): implicated via orthology, IEA based on SOD2 (Hsa)
- pdcd10.L (programmed cell death 10 L homeolog): implicated via orthology, IEA based on PDCD10 (Hsa)
- hgf.L (hepatocyte growth factor L homeolog): marker via orthology, IEA based on HGF (Hsa)
- il6.L (interleukin 6 L homeolog): marker via orthology, IEA based on IL6 (Hsa)
- sod2.L (superoxide dismutase 2 L homeolog): implicated via orthology, IEA based on SOD2 (Hsa)
- pdcd10.S (programmed cell death 10 S homeolog): implicated via orthology, IEA based on PDCD10 (Hsa)
